microRNA set: positive regulation of extracellular matrix organization (GO:1903055)
Species: Rattus norvegicus
Database: miEAA, GO Annotations indirect mature

microRNAs (2):
rno-miR-93-5p, rno-miR-106b-5p
